Organism: Sus scrofa
Source: Gene Ontology annotations
Aspect: biological process
Evidence codes: IEA electronic annotation

Genes annotated directly (2):
- BMP2 (bone morphogenetic protein 2): involved in, IEA
- GPC3 (glypican 3): involved in, IEA

GO term: mesenchymal cell proliferation involved in ureteric bud development
The multiplication or reproduction of cells, resulting in the expansion of a mesenchymal cell population of the ureteric bud, that contributes to ureteric bud development.
Identifier: GO:0072138
Parent terms: is a mesenchymal cell proliferation; is a cell proliferation involved in kidney development; part of ureteric bud development
